Organism: Gallus gallus
Source: miRDB v6.0
Method: targets predicted by MirTarget, scored from 50 to 100; a score above 80 is most likely real

Predicted targets, score 80 to 90 (4):
HPS3 NDST1 USP12 ZMYND12

microRNA: gga-miR-12289-5p
